Factor: ZNF382 (zinc finger protein 382)
Organism: Homo sapiens
Source: ChIP-Atlas target genes
Method: ChIP-seq peaks within 1 kb of the transcription start site, averaged over public experiments; at most 1,000 genes are listed

Genes ranked by mean peak score (1000):
HIPK1, ARL17B, ARL17A, STAT6, BACH1, CASC3, ZNF233, MTRNR2L2, HIF1A, LGALS8, ZNF226, GBA1, POLR2J3, CCDC7, UFC1, NPAS4, ZNF181, PAXBP1, MTRNR2L8, ICE2, RNF150, SLC7A11, RIGI, ADSS2, PRR14,
TCAIM, RACK1, ZNF790, IQSEC3, NDUFS7, SLC35E2B, BRWD1, MTO1, BAX, NUF2, TTC1, SRSF6, TRAF3IP2, XKR7, FOSL2, CNEP1R1, HEXA, CREM, MIA2, TOR1AIP2, PSMD9, HPD, CCDC59, TRMO, TXLNB,
MTF2, NOP16, HIGD2A, DSTYK, NME7, BLZF1, ITFG2, ZNF529, UTP3, LRP6, STX6, SPAG6, STX16, ECH1, PFDN1, SF3A3, GNA13, INIP, WASHC2A, TMSB15B, UBE2Q1, PAFAH2, GPR176, METTL1, EEF1AKMT3,
SRFBP1, MED23, SSBP1, ARHGEF1, ZNF576, IRGQ, IL31RA, SLC25A53, CD55, OBSL1, INHA, WASF2, ITGB3BP, EFCAB7, SECISBP2L, EIF2D, FRA10AC1, PCBP2, GTF2H2, WDR36, ILF3, POLR3B, YAP1, ZBTB45, UQCC3,
LBHD1, MARCOL, GGTA1, GTF2H2C_2, CCDC174, PLD3, C19orf47, GTF2H2C, CCN1, RBBP5, CHCHD5, TMEM242, IFT56, ZNF284, ZNF571, ZNF540, ZNF221, DCLRE1B, AP4B1, ZNF566, RPS29, CCDC97, TFPT, PRPF31, OTULINL,
TRIP4, FMO5, ZNF383, WASHC2C, GMNN, DNAJB12, SS18L2, SPHK2, RPL18, ALDH1A2, ZMPSTE24, CCNI, RBM42, PAF1, ZSCAN30, RPS3A, LRRFIP1, RPS26, CZIB, CDYL, RPL37, REXO4, RBSN, SPTSSB, HINT3,
KCTD9, EYA1, CDCA2, LTN1, SENP6, COPG1, CELF1, VPS33A, SUPT7L, SLC4A1AP, RWDD1, ZNF829, ZNF568, PNPO, ZFP30, ZNF461, SAMD4B, GNG4, SEMA6A, H4C15, H4C14, PDE4A, KDM5C, RMND1, B3GALNT2,
DCPH1, SUPV3L1, AP3S2, RIMOC1, RPL27, ECE1, USPL1, PEX3, HMGB1, DCP1A, ADAT2, BRMS1L, NME1-NME2, NME1, PPIP5K2, GIN1, COX16, TRIM15, PHLDB1, DDX41, AGTPBP1, SLC2A12, ADPRS, RND1, COMMD4,
CAPS2, STK40, NOP53, INSM2, BTN3A2, IMPACT, GUK1, STX4, THG1L, DNAJC18, SMAP2, EIF2B3, NDUFA2, IK, ATG101, KRT75, BORCS7, TMEM168, NDUFS3, KBTBD4, GABPB2, COPS4, FZD1, RPS19, GTF2H4,
ZNF793, EPRS1, ETS2, CACTIN, SYNCRIP, TUT1, STX18, IPO13, TRMT2B, AXL, TRDMT1, PPP6R1, KDM3A, BCL9, ZNF687, RBL1, KDM1A, CACYBP, MAD2L1BP, COX7B, DRC8, RABGAP1L, NOTCH2NLC, HNRNPH2, SMG7,
MCOLN1, CHMP7, PEPD, CALM2, SCYL3, DPP8, SPEF2, GPR137, CCDC124, ALG10B, DISC1, SARS2, MRPS12, RFESD, TSFM, TMEM222, ZNF227, HEMK2, HAUS5, CASP2, YTHDF2, TRAPPC9, PCCB, MAGOH, ATAD2,
PDAP1, BUD31, ATXN7L2, AARS2, ZNF565, ZNF146, YARS1, VPS26C, S100PBP, MRPS14, HHAT, TSNAX, PINX1, CFAP298-TCP10L, CFAP298, STAT3, USP30, PSMD8, PAK4, DYNC2I2, BMS1, NOL6, SLC1A3, ZSCAN25, NR2F1,
MRPS33, HIRIP3, SH3GL3, PIK3R3, ZNF292, TMEM259, CSTF2T, SLC24A1, INTS14, CABIN1, ASNS, ZNF260, TRAPPC8, ZNF780A, SAP30L, NOC4L, DDX51, USP15, PNP, STRA6, NAGK, KANSL3, ITPKC, COQ8B, INO80B,
CCAR2, POLG, CIC, ATF6, MED21, RPS4X, RBM28, BAG6, ZNF408, MVK, ARHGAP1, PGAP2, NUP107, NAPA, HUS1, HOMER1, GARIN5A, EMC10, AJUBA, SLC35A4, RPS14, FAM227B, DTWD1, CELSR3, APBB3,
SLC16A10, TIMM50, SEC23B, DDX46, WDR70, UGCG, ZNF302, HNRNPA0, ZNF3, JMJD1C, UBE2I, SKIDA1, SELENOH, LMAN2, SCAF11, MTRFR, C1orf21, KMT2B, MRPL24, MRPL48, CCNC, ARHGAP28, MRPS23, HEATR1, ZNF391,
AK2, NRSN2, IPO4, DUS3L, TMBIM4, VWA7, ZNF585A, COA6, IL17F, GNB2, ARHGAP24, SLC39A9, SAYSD1, ERH, PLEKHG2, GPAM, CLPTM1, CDC73, MRPL55, DNAJC25-GNG10, DNAJC25, ZCCHC18, COPS7A, FNTB, AURKAIP1,
PSMD7, GPATCH1, CREBL2, ZSCAN22, UBC, NUP155, FAM20C, SPNS1, NOTCH2NLB, VTA1, RPL5, NMBR, EXO1, CDK5RAP1, TPR, RNF169, ODR4, ZNF335, MARCHF8, KAT8, PLK3, ZER1, USE1, PPP5D1P, PDE12,
OTULIN, KLHL32, CCSER1, CALM3, ARL14EP, TATDN3, NSL1, KLHL20, GGPS1, ARID4B, HAGH, FAHD1, COQ8A, UCHL5, RO60, UBE3B, MRPS35, MEF2C, JOSD2, INO80C, FBXO27, C2orf42, SMG5, ZNF274, ZBTB40,
KPTN, INTS2, NUP62, IL4I1, ATF5, DRG2, DHDDS, CGA, BRPF1, KAT6A, NR1H2, ALKBH3, AHCYL1, C19orf53, AP1G1, WDR62, THAP8, SDR39U1, LUC7L, LRFN2, HACD2, PSMC4, LRCH4, FBXO24, IFNAR1,
ZNF527, TTI2, WHR1, DXO, ATAD3A, RPS27, MAP4, BLOC1S1, UQCRQ, LAMTOR5, GDF9, ATP9B, ARFGEF2, ZNF821, CASP3, AGK, VPS29, THUMPD3, RAD9B, GINS3, UBOX5, PRRC2B, FASTKD5, CSTF1, COG2,
AURKA, KMT2D, ZNF425, ZNF398, CWC22, CPPED1, ING4, FITM2, TIPRL, LYPD5, ISG20, DPP9, SUPT5H, ZNF546, TTC4, SNAP47, RRP15, REX1BD, PPP1R11, JMJD4, MAN2C1, CRBN, HIBCH, ZDHHC17, SLCO4C1,
HEMK1, AGBL3, WTAP, SOD2, EIF1AD, DHX40, BANF1, TOMM22, TNPO3, FHL1, NDUFAF1, GPR85, ZNF345, PSTK, NUP133, NUDCD3, MAGOHB, NEURL2, GOLGA3, CTSA, ZCWPW1, ZC3H6, RAB5IF, MEPCE, C17orf58,
BNIP1, ANKRD1, ZFP14, IMMT, CREB5, NECAP2, MORN3, KAT5, FAM156B, FAM156A, DCAF10, THEM4, ADK, ZNF225, TVP23B, TIMM22, SNRNP35, MRPS15, WDR11, PRMT3, ICE1, ANKRD13A, SULT2B1, MTR, DNAJC16,
TBC1D13, SSBP2, DYRK3, ZNF581, SRRT, CWC25, SUMF1, RINT1, KIAA0319, ZNF593, ZNF444, WDR74, SFSWAP, HDAC8, CDK4, C1orf232, ZNF674, ALG10, TSLIG3C, VMAC, NDUFA11, ITPRIP, DHRS4, ALG14, SPOP,
POLD1, MFAP3, FAM114A2, RSPH3, NBN, INKA2, DDX20, NUP214, DPY19L4, CSRNP1, ANP32E, ADAP2, AAAS, CHD1, ATP5MC2, SMPDL3A, MAP4K1, EIF3K, USP9X, SAR1B, MYL6, SLC35A1, NANP, SDHAF3, MAP3K10,
TM9SF4, GET4, ZNF180, TBL3, RBM8A, NEDD1, LSR, BIRC3, POLR3F, DZANK1, CXCL2, ZCCHC4, MSL2, DNM1L, ANKRD36, TSHZ2, SIRT6, GOSR2, POFUT3, ANKRD24, ZKSCAN2, TTC13, TEFM, CDK19, AMD1,
ZNF573, VDAC2, MPI, IRAK1BP1, HECTD1, ZNF585B, TRIAP1, RRN3, RPS16, ASH2L, SMIM26, TRMT1, HPS5, GTF2H1, AP1G2, TRIM28, RBFOX2, MEMO1, SLX9, COQ7, TBC1D19, SNRPE, RTTN, RCCD1, RAB6D,
TSC22D4, SYS1, DHX8, ANKRD36C, TAMM41, NCAM1, CATSPERG, URGCP, UBE2D4, DNMT1, ZNF45, SMG9, HDAC4, FOXJ3, EFTUD2, DNAAF19, TMEM248, NR1H3, ACP2, BLOC1S2, PRRG2, NOSIP, ADPGK, DMAP1, C18orf21,
S100A2, MRPL44, FAM133B, ASH1L, SYTL2, SIRT4, ZNF382, UBE2B, TRUB2, RUVBL1, MLEC, GNAL, FAM234A, COQ4, CDKL3, TMEM39B, MPV17L2, MTHFR, CLCN6, MICU2, CCDC88A, HARS2, HARS1, ZNF428, IRF9,
ZNF230, DMAC2, BRIX1, ARIH1, ACAA2, TSC1, TOMM40, TARBP2, LIN54, GFI1B, DCP1B, STARD4, LUC7L2, ZDHHC6, VTI1A, SSNA1, PMVK, NEK2, HSPE1-MOB4, HSPE1, HSPD1, CCNT1, ANAPC2, WWOX, RPS7,
ELOVL1, ZSWIM9, SEC16B, RGS9BP, LIG1, ERBB3, ANKRD27, SPDYE14, SPDYE10, SH2B1, RPLP0, MND1, KDM5A, IRGM, CCDC77, WDR4, PRPSAP1, NAGPA, MRM3, GLOD4, CHEK1, CACHD1, ATG5, INTS7, EPHX4,
DTL, TOPBP1, TF, SKIC2, NOL7, NELFE, MRPS18C, HELQ, SEC13, POC5, DUSP6, ARHGAP19, MRPL39, MRPL21, IGHMBP2, DPF1, PFKM, ISY1-RAB43, ISY1, ZNF223, TBCB, SMN2, SMN1, POLR3D, POLR2I,
TM9SF1, MRPL40, IDH3B, HIRA, GABPA, ATP5PF, LANCL2, ETV4, TCF3, PMF1-BGLAP, PMF1, PFDN4, NOTCH2, GCDH, ZNF212, SCARB1, RPS27L, NOLC1, FBXO11, SNRPB, NR2E1, FAN1, RSPH4A, CHGB, CEP97,
UBL7, MTIF2, MBTPS2, KICS2, BUB1B, YTHDC2, TRIM23, TRAPPC13, SHLD3, POC1B-GALNT4, GABARAPL1, CEP162, VPS4B, GTF2B, C12orf43, ZNF561, TSR2, THOC1, THAP10, LRRC49, HOXB13, HOXB9, CHRNA9, CIMIP5, RAB11A,
OGA, MGAT1, DIAPH1, CCDC107, SRCAP, LOC730183, DLAT, CYREN, PSMF1, NCDN, KIAA0319L, EIF2S1, CEP120, ATP6V1D, AIFM1, LMNA, GTF2H3, ERAP1, EIF2B1, DHPS, C5orf15, C10orf88, ADRA1A, IQCH, AAGAB,
SIRT2, S100A13, NSA2, NFKBIB, GFM2, CHTOP, VPS37A, USP16, R3HDM2, PAIP1, MDC1, FRAT1, FMC1-LUC7L2, FMC1, COQ10A, CNOT7, NDUFB2, EIF3E, DUSP12, CAPNS1, SYT14, SEH1L, KLHL12, CYB561D1, ADGRE5,
RBM19, SLC35E1, NUS1, NEBL, IMPA2, ZNHIT6, WNT8A, B3GAT3, ARL6IP1, TXNDC17, SERPINB8, RAD51AP1, PURB, PTGFR, KIAA0753, CHD4, FERRY3, AP2S1, ABT1, RBM45, NUBP1, MAK16, ARK2N, KCNMA1, SMG8,
PYCR2, INTS5, FEM1B, ERLIN2, RIC8B, MDM4, C17orf75, ATG7, NDUFB3, MRPL54, HYCC2, DTX4, CFAP20, ATF7-NPFF, ATF7, APBA3, TMEM167B, DEPDC1B, ASB6, USP35, KCTD21, DYRK1B, XTBD1, TTC23L, RELT,
TBC1D9, PRKAR1A, NRTN, MED27, KCTD5, TMBIM6, TBC1D30, SLC36A1, SF3B6, MRPL1, GNS, FAM228B, CCT2, ATP5MC3, UQCRFS1, SF3B5, LRRC59, H4C3, H2BC26, H2AC25, DNAJC9, ZNF138, SURF6, SLC44A1, OCLN,
MMACHC, METTL18, GINS1, CCDC163, FIRRM, SLC25A16, RARS1, PSD, PPIL1, GTPBP3, ANO8, WDR26, TOX4, RAB2B, NUP54, NUP188, MEGF8, FAAP24, DOLK, CEP89, WDR20, HSP90AA1, GRWD1, EDC3, SIRT1
